inner plaque of mitotic spindle pole body
Schizosaccharomyces pombe, Gene Ontology annotations

One of three laminate structures that form the mitotic spindle pole body; the inner plaque is in the nucleus.

Identifier: GO:0061497
Parent terms: is a inner plaque of spindle pole body; part of mitotic spindle pole body
Aspect: cellular component
Evidence codes: IDA direct assay

Genes annotated directly (6):
- sad1 (protein Sad1): is active in, IDA (existence overlaps mitotic M phase) PMID:28619713
- gtb1 (gamma-tubulin): is active in, IDA (existence overlaps mitotic M phase) PMID:28619713
- alp6 (gamma tubulin complex GCP3 subunit Alp6): is active in, IDA (existence overlaps mitotic M phase) PMID:28619713
- alp4 (gamma tubulin complex GCP2 subunit Alp4): is active in, IDA (existence overlaps mitotic M phase) PMID:28619713
- mzt1 (putative mitotic spindle organizing protein Mzt1): is active in, IDA (existence overlaps mitotic M phase) PMID:28619713
- cut12 (protein Cut12): is active in, IDA (existence overlaps mitotic M phase) PMID:28619713; IDA PMID:9531532
